Relations of Homo sapiens SAR1B in MSigDB transcription factor motif sets, through Pathway Commons

SAR1B has its expression controlled by FOXJ2.